GO term: RNA folding chaperone
Species: Canis lupus familiaris
Database: Gene Ontology annotations
Description: Binding to an RNA or an RNA-containing complex to assist the folding process.
Identifier: GO:0140691
Parent terms: is a molecular_function
Aspect: molecular function
Evidence codes: IBA biological aspect of ancestor; IEA electronic annotation

Genes annotated directly (5):
- ERAL1 (Era like 12S mitochondrial rRNA chaperone 1): enables, IEA
- IMP4 (IMP U3 small nucleolar ribonucleoprotein 4): enables, IBA
- MCAT (malonyl-CoA-acyl carrier protein transacylase): enables, IEA
- NOA1 (nitric oxide associated 1): enables, IBA; IEA
- WRAP53 (WD repeat containing antisense to TP53): enables, IEA
